Phenotype: increased histone H3-K4 dimethylation at centromere during meiosis
Species: Schizosaccharomyces pombe
Database: PomBase single-locus phenotype annotations
Description: A cellular process phenotype observed in meiosis in which dimethylation of lysine at position 4 of histone H3 is increased at the centromere.
Identifier: FYPO:0008048
Parent terms: is a increased histone H3-K4 dimethylation during meiosis

Genes whose perturbation gives this phenotype (1):
- cdc2 (cyclin-dependent protein kinase Cdk1/Cdc2): cdc2-as (amino_acid_mutation, Not assayed or wild type, microscopy) PMID:36408846
